calcium-independent cell-cell adhesion
Canis lupus familiaris, Gene Ontology annotations

The attachment of one cell to another cell via adhesion molecules that do not require the presence of calcium for the interaction.

Identifier: GO:0016338
Parent terms: is a cell-cell adhesion
Aspect: biological process
Evidence codes: IBA biological aspect of ancestor; IEA electronic annotation; ISS sequence or structural similarity

Genes annotated directly (3):
- CLDN1 (claudin 1): involved in, IBA; IEA
- CLDN2 (claudin 2): involved in, IBA; IEA; ISS
- CLDN3 (claudin 3): involved in, ISS; IEA
